Signature: Colon_Ancona06_47genes
Species: Homo sapiens
Database: GeneSigDB
Description: Table 4. 47 genes down-regulated in tumoral tissue  comparing normal mucosa to matched tumor colon tissue.\\ 16919171-Table4.txt\""
Tissue: Colon
Study organism: Human
Platform: affy_U133A
Source paper: PMID 16919171, Table41

Genes (46):
ACAT1, ADH1C, AQP8, BTG1, CA1, CA12, CA2, CA4, CA7, CASP7, CEACAM7, DSC2, EMP1, EPB41L3, FAM107A, FAS, FUCA1, GDPD3, HMGCL, HPGD, KIF13B, KIF5C, KLF4, LPAR1, MEF2C,
MUC4, NDRG2, PBLD, PDCD4, PDE9A, PLPP1, PPP2R3A, RPS6KA5, SGK2, SHOC2, SLC26A2, SLC26A3, SLC30A10, SLC4A4, SLC9A2, SMAD2, SOCS2, TMPRSS2, TSPAN7, UGDH, VAPA
